# cone-rod dystrophy 10

Organism: Drosophila melanogaster
Source: Alliance of Genome Resources disease annotations
Evidence codes: IEA electronic annotation

A cone-rod dystrophy that has material basis in compound heterozygous mutation in the SEMA4A gene on chromosome 1q22.

Associated genes (1):
- Sema2a (Semaphorin 2a): implicated via orthology, IEA based on SEMA4A (Hsa)

Identifier: DOID:0111017
Synonyms: CORD10
Parent terms: is a cone-rod dystrophy; is a retinitis pigmentosa
